Gene list: MP_SHORT_HUMERUS
Species: Mus musculus
Database: MSigDB 2026.2.Mm, Mammalian Phenotype Ontology
Description: reduced length of one or both of the bones of the forelimb that articulates with the scapula above and the radius and ulna below
Exact source: MP:0004351

Members (49):
Acan Adamts17 Bmp5 Bpnt2 Cbs Col2a1 Csgalnact1 Dym Evc Evc2 Fgf9 Fgfr3 Foxc1 Gdf5 Gli2 Gli3 Hoxd9 Ift172 Ihh Inpp4b Kdm6b Lep Mmp14 Mmp16 Nabp2
Nipbl Npr2 Pappa2 Pbxip1 Pds5b Phex Pkdcc Postn Prkg2 Pthlh Ror2 Rpl38 Runx3 Slc10a7 Smpd3 Tbx15 Tent5a Tnni2 Vkorc1 Wdr4 Wnt5a Wnt7a Xylt1 Zfhx4
